Ganglioside GT2 (d18:1/25:0)
Homo sapiens, Harmonizome dataset HMDB Metabolites of Enzymes

Link: http://www.hmdb.ca/metabolites/HMDB12049
Set type: metabolite
Association: protein-metabolite associations by manual literature curation
Measurement: association by literature curation

Genes (39):
- B3GALT5 (beta-1,3-galactosyltransferase 5)
- B3GNT5 (UDP-GlcNAc:betaGal beta-1,3-N-acetylglucosaminyltransferase 5)
- CD1A (CD1a molecule)
- CD1B (CD1b molecule)
- CD1C (CD1c molecule)
- CD1D (CD1d molecule)
- CD1E (CD1e molecule)
- CPTP (ceramide-1-phosphate transfer protein)
- GBA2 (glucosylceramidase beta 2)
- GBGT1 (globoside alpha-1,3-N-acetylgalactosaminyltransferase 1 (FORS blood group))
- GLTP (glycolipid transfer protein)
- GLTPD2 (glycolipid transfer protein domain containing 2)
- GM2A (ganglioside GM2 activator)
- GPAA1 (glycosylphosphatidylinositol anchor attachment 1)
- LBP (lipopolysaccharide binding protein)
- NPC2 (NPC intracellular cholesterol transporter 2)
- PIGA (phosphatidylinositol glycan anchor biosynthesis class A)
- PIGB (phosphatidylinositol glycan anchor biosynthesis class B)
- PIGC (phosphatidylinositol glycan anchor biosynthesis class C)
- PIGF (phosphatidylinositol glycan anchor biosynthesis class F)
- PIGG (phosphatidylinositol glycan anchor biosynthesis class G (EMM blood group))
- PIGH (phosphatidylinositol glycan anchor biosynthesis class H)
- PIGK (phosphatidylinositol glycan anchor biosynthesis class K)
- PIGL (phosphatidylinositol glycan anchor biosynthesis class L)
- PIGM (phosphatidylinositol glycan anchor biosynthesis class M)
- PIGN (phosphatidylinositol glycan anchor biosynthesis class N)
- PIGO (phosphatidylinositol glycan anchor biosynthesis class O)
- PIGP (phosphatidylinositol glycan anchor biosynthesis class P)
- PIGQ (phosphatidylinositol glycan anchor biosynthesis class Q)
- PIGS (phosphatidylinositol glycan anchor biosynthesis class S)
- PIGT (phosphatidylinositol glycan anchor biosynthesis class T)
- PIGU (phosphatidylinositol glycan anchor biosynthesis class U)
- PIGV (phosphatidylinositol glycan anchor biosynthesis class V)
- PIGW (phosphatidylinositol glycan anchor biosynthesis class W)
- PIGX (phosphatidylinositol glycan anchor biosynthesis class X)
- PIGY (phosphatidylinositol glycan anchor biosynthesis class Y)
- PIGZ (phosphatidylinositol glycan anchor biosynthesis class Z (Gwada blood group))
- PLEKHA8 (pleckstrin homology domain containing A8)
- PLEKHA8P1 (pleckstrin homology domain containing A8 pseudogene 1)
